# CDX4 (caudal type homeobox 4)

Organism: Homo sapiens
Source: ChEA3 tissue library, ovary
Content: genes co-expressed with the factor in samples of this tissue

Co-expressed genes (300):
OR6C65, KIR2DL3, CFTRP3, CYP2A13, OR10G2, ZNF519P3, TRGJP1, MTCYBP3, OR4C4P, OR7E160P, OR6P1, OR4C12, C5orf52, POM121L2, IGKV2D-14, VWA8P1, OR5H6, CT476828.11, CT476828.22, OR6C5P, CH17-132F21.4, SPINT5P, ZNF859P, TAS1R2, OR10G1P,
HSPD1P3, OR51J1, HNRNPA3P13, OR8K3, BSPH1, OR6B1, CSN1S2AP, EDDM3B, PRSS58, OR10D4P, AC009237.4, AC108938.3, OR10G3, MTND5P8, AC009237.10, OR1D4, DEFB127, OCM, OR8H2, TBC1D21, RP11-170L3.6, DEFB110, LIM2, C5orf47, OR10G9,
RETNLB, OR4A13P, OR2L3, OR1D5, KIR2DP1, KIR2DL2, OR6M2P, OR2J1, OR1F2P, NPIPB1P, OR52M1, NUTM1, HNRNPA3P5, OR6C74, GOLGA8UP, OR13G1, OR4K2, KIR2DS3, OR7E37P, RP11-585F1.6, OPTC, GJA10, OR5D18, SNURFL, TRAV41,
RP11-439M15.1, KRTAP15-1, RP11-166N6.1, DEFB108E, GOT1L1, FRG2EP, AC005488.11, OCM2, LINC03052, KPLCE, CELA1, PSKH2, ASB15, OR56B4, OR6Y1, MPL, UMOD, TRIM49B, OR4F6, OR2J2, TRAV8-7, OR2AJ1, SLC5A4, OR6X1, RESP18,
OR1I1, OR7E145P, LCE6A, TAAR1, DEFB107A, NXF4, LRRC53, RP11-79C23.1, OR10J2P, LINC00328-2P, GS1-388B5.3, CLEC9A, TRAV35, GPX5, KRT39, HNRNPCL3, OR5AR1, KIR3DL3, SMR3B, OR1L8, OR1M1, GRXCR2, DEFB116, LGALS13, GHRHR,
ODF4, OR2J3, SPO11, PGLYRP3, OR8U3, RP11-114H24.2, SEPTIN14P1, RP11-163O19.16, SPATA19, GOLGA6B, RGPD6, SIGLEC28P, OR4K15, INTS4P1, BMS1P9, GPR33, NF1P7, C7orf33, TMEM202, OR2T27, RP11-744H18.1, OR2AG1, MAS1L, OR51H1, OR14I1,
OR2U1P, CHIA, ST13P12, ZNF840P, TRIM49C, PZP2P, ZNF734P, GPR119, NF1P9, RP11-578F21.6, OR2L5, KIR2DL4, CAPN11, VN1R10P, CEP170P1, RP11-707M1.9, SPATA22, ZNF285CP, CHEK2P2, OR4N3P, KRTAP6-2, IFNA16, BTG4, GLYATL1P4, TRIM43B,
GOLGA8EP, IL17F, CA5AP1, SEMG2, SMCP, IZUMO3, ZNG1E, OR51M1, OR4D1, MROH3P, OR5H7P, OR6N2, OR5H3P, OR5BS1, OR4G2P, OR8K5, RP11-738O11.12, PRPS1L1, DEFT1P2, OR6C68, ROPN1, SPACA1, NXPE1, PNLIPRP2, OR2L6P,
OR1E2, IL9, OR6Q1, RP11-578C11.2, PRAMEF35P, NCAN, KRTAP19-3, OR4X2, SSX14P, OR1G1, RP11-632K20.2, OR11K2P, CH17-262O2.2, DNASE2B, SPRR4, OR6M1, OR1F1, AC068538.2, OR51A2, SSX11P, RP11-216M21.8, OR56B1, PRAMEF20, TRAV12-1, TRGJ1,
TRGJ2, RP11-454P7.1, RP11-313I2.7, WEE2, KIR3DL2, AP000445.2, OR7A10, OR4C48P, OR10D1P, C1orf94, PSG7, MEPE, KRTAP11-1, OR2Y1, LIPJ, NF1P10, KRT1, RSPO2, CTAGE1, OR10A7, VN1R4, CTD-3187F8.12, OR2L2, CTD-2299I21.1, OR8B4,
GOLGA6D, RP1-321E8.5, OR51F1, SPDYE4, TRAJ22, BMS1P11, DEFB119, ACCSL, TRIM51CP, CCDC63, KIR2DS2, RP11-107C16.2, RP11-119D9.4, GJE1, PRAMEF31P, BPIFB6, CFAP141, ODF1, PRAMEF22, OR2H2, RP11-367J7.4, TRIM42, OR7E129P, SPDYE7P, RP11-241F15.1,
RP11-137P24.5, AC009237.13, RP4-801G22.2, C8orf89, CHIAP3, DEFB104A, AP000648.3, OR7E36P, CCDC196, SDR9C7, OR7E121P, RP11-56P9.4, MEP1B, OR2M2, RP11-56P9.11, C1orf105, KRTAP26-1, CLCA3P, AC004980.8, CHEK2P5, OR51A4, OR6K6, ZNG1B, CTB-134H23.2, OR8G2P
